PMC7402735-medi-99-e21297-s003.xlsx-Down-Table S1 Compared With The Healthy Controls The Differentially Expressed Genes Of Vitiligo Lesional Perennial And Non Lesional Skin
Homo sapiens, Enrichr library Rummagene signatures

Study: PMC7402735
Set type: gene sets mined from supplementary tables of open-access papers
Resource: https://rummagene.com/

Labelled down (75):
ADGRE2, ADGRE5, AIF1L, AP2B1, ASH1L, ATRN, BEX3, BHLHE41, BMPR1A, BPIFB4, CBLN3, CDH3, CDKN1B, CLU, COL15A1, CPQ, CRABP2, CRY2, DAGLA, DLGAP1, ENHO, EPB42, ERLIN2, EXOC7, FNDC9,
FSTL4, GABBR1, GLUL, GRID1, GRINA, GRPR, HERC2, HSPB6, JAG2, LSAMP, LZTS1, M1AP, MAGEH1, MAP9, MED12, MEIS3, MEIS3P1, MEIS3P2, MPV17, MT-ATP6, NFATC2, ONECUT2, OS9, PBXIP1, PRCD,
PTPRR, QRICH2, RBM20, RIN3, ROBO1, RPS8, RSPH9, SCD, SCUBE2, SELENBP1, SIDT1, SLCO2A1, SLITRK2, SPRY1, SRBD1, STRADB, SUCLA2, TBCK, TIE1, TRIO, TTLL1, UPK2, WFIKKN2, ZNF423, ZNF426
